Organism: Arabidopsis thaliana
Source: Plant Cistrome DAP-seq (O'Malley et al. 2016)
Assay: DAP-seq on native, methylated leaf genomic DNA
Peaks: 126
Target rule: peak summit from 1,000 bp upstream to 200 bp downstream of the gene start

Genes with a peak near their start (48):
MIR164b, AT3G59650, AFP3, scpl16, AT2G39860, EDD1, AT2G41160, AT1G05030, AT5G10340, AT2G28780, RAD23C, AT1G33360, AT2G01021, AT3G07250, MEE4, AT2G01023, LIP2, AT4G29090, MIR861, AT1G72410, AT2G42510, AO1, ERF1-2, AT1G30290, AT3G47295,
AT5G59700, LpxA, AT1G78560, MIR164c, AT2G01020, RHM1, AT2G42040, EDA8, BIM2, AT3G41979, EMB1687, AT1G30300, AT2G26840, AT3G48200, AT4G37850, AT4G35850, AT4G27870, AT1G69570, AT3G11964, AT1G33350, BTS, MGP3, PP2A-3

Regulon: bHLH77 binding targets
Family: bHLH
GEO sample: GSM1925766
